Phenotype: binocular blindness
Species: Mus musculus
Database: Mouse Genome Informatics, Mammalian Phenotype annotations of single-gene genotypes
Description: loss of vision in both eyes, may be transient
Identifier: MP:0006148
Parent terms: is a blindness

Genes whose perturbation gives this phenotype (3):
- Cdkn2a (cyclin dependent kinase inhibitor 2A): Cdkn2a<tm1Cjs>/Cdkn2a<tm1Cjs> PMID:28652370; Cdkn2a<em2Cjs>/Cdkn2a<em2Cjs> PMID:28652370
- Crx (cone-rod homeobox): Crx<em1Smgc>/Crx<em1Smgc> PMID:37963072; Crx<em2Smgc>/Crx<em2Smgc> PMID:37963072; Crx<em2Smgc>/Crx<+> PMID:37963072
- Sig (sightless): Sig/Sig<+>
